# PMC3243301__F2

Organism: Homo sapiens
Source: Harmonizome dataset PFOCR Pathway Figure Associations 2023
Set type: pathway

Basic pathway controlling the G1/S transition (Pathway Figure Optical Character Recognition, )

Genes (9):
CDC6, CDT1, MCM3, ORC1, ORC2, ORC3, ORC4, ORC6, PCNA

Study: PMC3243301
Link: https://pfocr.wikipathways.org/figures/PMC3243301__F2.html
